# chemical compound accumulation: increased (methionine)

Organism: Saccharomyces cerevisiae S288C
Source: Saccharomyces Genome Database phenotype annotations

Genes whose perturbation gives this phenotype (10):
- MET13 (methylenetetrahydrofolate reductase (NAD(P)H) MET13): overexpression, classical genetics, 4-fold increase in the intracellular levels of methionine relative to wt PMID:39496525; activation, heterozygous diploid, 10- to 14-fold increase in the intracellular levels of methionine relative to wt PMID:39496525
- SAM1 (methionine adenosyltransferase SAM1): null, systematic mutation set PMID:27693354
- YOR248W: null, systematic mutation set PMID:27693354
- YLR122C (uncharacterized protein): null, classical genetics, minimal, slight increase in the intracellular levels of methionine relative to wt cells grown in minimal medi PMID:40930839
- YDR215C (uncharacterized protein): null, classical genetics, minimal, 1.8-fold increase in the intracellular levels of methionine relative to wt cells grown in minimal me PMID:40930839
- CRD1 (cardiolipin synthase): null, classical genetics, intracellular levels of methionine increased by 33.33% relative to wt PMID:31672571
- SAM2 (methionine adenosyltransferase SAM2): null, systematic mutation set PMID:27693354
- MET12 (methylenetetrahydrofolate reductase (NAD(P)H) MET12): null, systematic mutation set PMID:27693354
- YMR090W (uncharacterized protein): null, systematic mutation set PMID:27693354
- HOM3 (aspartate kinase): unspecified, heterozygous diploid, SD + Am, 3-fold increase in intracellular methionine relative to the parental strain in SD + Am PMID:38456673

Parent terms: is a chemical compound accumulation: increased
